Organism: Xenopus tropicalis
Source: Gene Ontology annotations
Aspect: molecular function
Evidence codes: IEA electronic annotation

Genes annotated directly (1):
- plaa: enables, IEA

GO term: phospholipase A2 activator activity
Binds to and increases the activity of the enzyme phospholipase A2.
Identifier: GO:0016005
Parent terms: is a phospholipase activator activity
